# increased azetidine-2-carboxylic acid acetyltransferase activity

Organism: Schizosaccharomyces pombe
Source: PomBase single-locus phenotype annotations

A molecular function phenotype in which the observed rate of azetidine-2-carboxylic acid acetyltransferase activity is increased.

Genes whose perturbation gives this phenotype (1):
- aca1 (L-azetidine-2-carboxylic acid acetyltransferase Aca1): aca1+ (wild_type, Overexpression, Enzyme assay data) PMID:12761200

Identifier: FYPO:0003497
Parent terms: is a increased catalytic activity; is a abnormal azetidine-2-carboxylic acid acetyltransferase activity
